# Nose Neoplasms

Organism: Rattus norvegicus
Source: Rat Genome Database disease ontology annotations
Evidence codes: IEP expression pattern; ISO sequence orthology

Tumors or cancer of the NOSE.

Genes annotated directly (2):
- Dmbt1 (deleted in malignant brain tumors 1): IEP PMID:12419858
- Mmp2 (matrix metallopeptidase 2): ISO from CTD PMID:16178123

Further genes annotated to more specific terms (18):
Pax3, Fas, Maml3, Gpx3, Anxa2, Cdkn1a, Prdm1, Tp53, Stat3, Clu, Stat5b, Cflar, Abcb1a, Cd274, Smarcb1, Anxa1, Sox2, Jak3

Identifier: DOID:9007971
Synonyms: cancer of nose; Cancer of the Nose; Nasal Cancer; Nasal Cancers; Nasal Neoplasm; Nasal Neoplasms
Parent terms: is a nose disease; is a Skull Neoplasms; is a Respiratory Tract Neoplasms; is a Otorhinolaryngologic Neoplasms
Child terms with annotated genes: Paranasal Sinus Neoplasms (18); Sinonasal Neoplasms (15)
